# positive regulation of vascular associated smooth muscle cell migration (GO:1904754)

Organism: Homo sapiens
Source: miEAA, GO Annotations indirect mature

microRNAs (339):
hsa-let-7a-2-3p hsa-let-7a-5p hsa-let-7b-5p hsa-let-7c-5p hsa-let-7d-5p hsa-let-7e-5p hsa-let-7f-5p hsa-let-7g-3p hsa-let-7g-5p hsa-let-7i-5p hsa-miR-106a-3p hsa-miR-106a-5p hsa-miR-106b-5p hsa-miR-10b-5p hsa-miR-1180-3p hsa-miR-1224-3p hsa-miR-1224-5p hsa-miR-1226-3p hsa-miR-1229-3p hsa-miR-1238-5p hsa-miR-124-3p hsa-miR-1245b-3p hsa-miR-1252-3p hsa-miR-125a-3p hsa-miR-1264
hsa-miR-1270 hsa-miR-1273h-5p hsa-miR-1277-5p hsa-miR-1279 hsa-miR-1285-3p hsa-miR-1307-3p hsa-miR-130a-3p hsa-miR-130a-5p hsa-miR-130b-3p hsa-miR-140-5p hsa-miR-143-3p hsa-miR-145-5p hsa-miR-146b-3p hsa-miR-148a-3p hsa-miR-148b-3p hsa-miR-149-3p hsa-miR-152-3p hsa-miR-155-5p hsa-miR-16-2-3p hsa-miR-16-5p hsa-miR-17-5p hsa-miR-182-5p hsa-miR-184 hsa-miR-185-5p hsa-miR-186-5p
hsa-miR-18a-3p hsa-miR-1909-3p hsa-miR-190a-3p hsa-miR-1913 hsa-miR-193a-3p hsa-miR-193b-3p hsa-miR-195-3p hsa-miR-196a-3p hsa-miR-196b-3p hsa-miR-197-3p hsa-miR-197-5p hsa-miR-19a-5p hsa-miR-19b-1-5p hsa-miR-19b-2-5p hsa-miR-203a-3p hsa-miR-203a-5p hsa-miR-204-5p hsa-miR-2052 hsa-miR-20a-3p hsa-miR-20a-5p hsa-miR-20b-5p hsa-miR-21-5p hsa-miR-210-3p hsa-miR-211-5p hsa-miR-222-3p
hsa-miR-223-5p hsa-miR-23a-3p hsa-miR-23b-3p hsa-miR-23c hsa-miR-26a-5p hsa-miR-26b-5p hsa-miR-297 hsa-miR-29b-3p hsa-miR-301a-3p hsa-miR-301b-3p hsa-miR-30a-5p hsa-miR-30b-3p hsa-miR-30c-1-3p hsa-miR-30c-2-3p hsa-miR-3119 hsa-miR-3122 hsa-miR-3124-3p hsa-miR-3125 hsa-miR-3150b-3p hsa-miR-3153 hsa-miR-3154 hsa-miR-3176 hsa-miR-3177-5p hsa-miR-3179 hsa-miR-3187-5p
hsa-miR-3190-3p hsa-miR-3202 hsa-miR-323b-3p hsa-miR-324-3p hsa-miR-329-3p hsa-miR-331-3p hsa-miR-335-5p hsa-miR-342-3p hsa-miR-3613-3p hsa-miR-362-3p hsa-miR-363-5p hsa-miR-3646 hsa-miR-3666 hsa-miR-3682-3p hsa-miR-3689a-3p hsa-miR-3689b-3p hsa-miR-3689c hsa-miR-3689d hsa-miR-369-5p hsa-miR-379-3p hsa-miR-380-3p hsa-miR-380-5p hsa-miR-3913-5p hsa-miR-3915 hsa-miR-3916
hsa-miR-3922-3p hsa-miR-3924 hsa-miR-3925-5p hsa-miR-3927-3p hsa-miR-3928-3p hsa-miR-3928-5p hsa-miR-3934-5p hsa-miR-3941 hsa-miR-411-3p hsa-miR-412-3p hsa-miR-4252 hsa-miR-4264 hsa-miR-4268 hsa-miR-4295 hsa-miR-4306 hsa-miR-4307 hsa-miR-4328 hsa-miR-433-3p hsa-miR-4434 hsa-miR-4436a hsa-miR-4446-5p hsa-miR-4451 hsa-miR-4458 hsa-miR-4464 hsa-miR-4480
hsa-miR-4495 hsa-miR-4500 hsa-miR-450a-1-3p hsa-miR-450b-3p hsa-miR-4516 hsa-miR-4531 hsa-miR-4533 hsa-miR-4537 hsa-miR-454-3p hsa-miR-4633-5p hsa-miR-4640-5p hsa-miR-4644 hsa-miR-4659a-3p hsa-miR-4659a-5p hsa-miR-4659b-3p hsa-miR-4659b-5p hsa-miR-4662a-5p hsa-miR-4689 hsa-miR-4699-3p hsa-miR-4708-5p hsa-miR-4716-3p hsa-miR-4719 hsa-miR-4726-3p hsa-miR-4726-5p hsa-miR-4728-5p
hsa-miR-4733-3p hsa-miR-4747-5p hsa-miR-4748 hsa-miR-4755-5p hsa-miR-4758-5p hsa-miR-4762-5p hsa-miR-4768-5p hsa-miR-4770 hsa-miR-4773 hsa-miR-4776-3p hsa-miR-4777-3p hsa-miR-4784 hsa-miR-4789-3p hsa-miR-4793-3p hsa-miR-4793-5p hsa-miR-4796-3p hsa-miR-4797-3p hsa-miR-4797-5p hsa-miR-483-3p hsa-miR-488-3p hsa-miR-5000-3p hsa-miR-5000-5p hsa-miR-5006-3p hsa-miR-5007-3p hsa-miR-501-5p
hsa-miR-5011-5p hsa-miR-508-5p hsa-miR-5089-5p hsa-miR-510-3p hsa-miR-511-3p hsa-miR-513b-3p hsa-miR-5186 hsa-miR-5189-5p hsa-miR-5190 hsa-miR-5193 hsa-miR-5196-3p hsa-miR-5196-5p hsa-miR-519a-3p hsa-miR-519b-3p hsa-miR-519c-3p hsa-miR-519d-3p hsa-miR-526b-3p hsa-miR-532-5p hsa-miR-545-5p hsa-miR-548a-3p hsa-miR-548aa hsa-miR-548ap-3p hsa-miR-548ar-3p hsa-miR-548az-3p hsa-miR-548az-5p
hsa-miR-548e-3p hsa-miR-548f-3p hsa-miR-548l hsa-miR-548t-3p hsa-miR-548t-5p hsa-miR-5571-5p hsa-miR-5579-5p hsa-miR-5582-3p hsa-miR-5584-3p hsa-miR-5585-3p hsa-miR-5586-3p hsa-miR-5590-5p hsa-miR-563 hsa-miR-567 hsa-miR-5681a hsa-miR-5683 hsa-miR-5701 hsa-miR-5703 hsa-miR-5705 hsa-miR-581 hsa-miR-583 hsa-miR-584-5p hsa-miR-587 hsa-miR-599 hsa-miR-603
hsa-miR-6077 hsa-miR-6079 hsa-miR-6083 hsa-miR-6088 hsa-miR-612 hsa-miR-6132 hsa-miR-615-3p hsa-miR-616-3p hsa-miR-622 hsa-miR-623 hsa-miR-625-3p hsa-miR-625-5p hsa-miR-638 hsa-miR-6499-3p hsa-miR-6507-5p hsa-miR-6512-3p hsa-miR-6513-5p hsa-miR-653-5p hsa-miR-654-3p hsa-miR-660-3p hsa-miR-665 hsa-miR-671-5p hsa-miR-6720-5p hsa-miR-6722-3p hsa-miR-6728-3p
hsa-miR-6728-5p hsa-miR-6730-5p hsa-miR-6733-5p hsa-miR-6739-5p hsa-miR-6740-5p hsa-miR-6745 hsa-miR-6754-3p hsa-miR-6758-5p hsa-miR-6779-5p hsa-miR-6780a-5p hsa-miR-6785-5p hsa-miR-6788-5p hsa-miR-6794-5p hsa-miR-6799-5p hsa-miR-6806-3p hsa-miR-6817-3p hsa-miR-6819-3p hsa-miR-6828-5p hsa-miR-6830-3p hsa-miR-6831-5p hsa-miR-6832-5p hsa-miR-6833-3p hsa-miR-6836-5p hsa-miR-6837-3p hsa-miR-6845-3p
hsa-miR-6849-3p hsa-miR-6851-5p hsa-miR-6854-3p hsa-miR-6856-5p hsa-miR-6858-5p hsa-miR-6859-5p hsa-miR-6860 hsa-miR-6867-5p hsa-miR-6873-3p hsa-miR-6875-3p hsa-miR-6877-3p hsa-miR-6880-5p hsa-miR-6881-3p hsa-miR-6882-5p hsa-miR-6883-5p hsa-miR-6895-3p hsa-miR-6895-5p hsa-miR-7-5p hsa-miR-7106-5p hsa-miR-7110-3p hsa-miR-7515 hsa-miR-759 hsa-miR-764 hsa-miR-766-3p hsa-miR-769-3p
hsa-miR-7703 hsa-miR-7847-3p hsa-miR-7977 hsa-miR-8485 hsa-miR-877-3p hsa-miR-887-5p hsa-miR-892b hsa-miR-92a-3p hsa-miR-93-3p hsa-miR-93-5p hsa-miR-939-3p hsa-miR-942-5p hsa-miR-9500 hsa-miR-98-5p
